Organism: Mus musculus
Source: Gene Ontology annotations
Aspect: biological process
Evidence codes: IDA direct assay; IEA electronic annotation; IMP mutant phenotype; ISO sequence orthology; ISS sequence or structural similarity

Genes annotated directly (4):
- Abcb10 (ATP-binding cassette, sub-family B member 10): involved in, ISS
- Slc6a9 (solute carrier family 6 (neurotransmitter transporter, glycine), member 9): involved in, IMP (part of erythrocyte development; occurs in erythroid progenitor cell; part of positive regulation of hemoglobin biosynthetic process) PMID:28495915
- Abcb7 (ATP-binding cassette, sub-family B member 7): involved in, IMP PMID:30765471; ISS; IEA; ISO
- Mims2 (mitochondrial inner membrane scaffold 2): involved in, IDA PMID:30366982

GO term: positive regulation of heme biosynthetic process
Any process that activates or increases the frequency, rate or extent of the chemical reactions and pathways resulting in the formation of heme.
Identifier: GO:0070455
Synonyms: positive regulation of haem biosynthetic process; positive regulation of heme anabolism; positive regulation of heme biosynthesis; positive regulation of heme formation; positive regulation of heme synthesis; up regulation of heme biosynthetic process
Parent terms: is a regulation of heme biosynthetic process; is a positive regulation of tetrapyrrole biosynthetic process
Regulates: positively regulates heme biosynthetic process
